Organism: Homo sapiens
Source: Harmonizome dataset HMDB Metabolites of Enzymes
Set type: metabolite
Association: protein-metabolite associations by manual literature curation
Measurement: association by literature curation

Genes (34):
- P4HB (prolyl 4-hydroxylase subunit beta)
- SLC27A1 (solute carrier family 27 member 1)
- LIPC (lipase C, hepatic type)
- LIPG (lipase G, endothelial type)
- APOE (apolipoprotein E)
- LPL (lipoprotein lipase)
- CES1 (carboxylesterase 1)
- PNPLA4 (patatin like domain 4, phospholipase and triacylglycerol lipase)
- PNLIPRP1 (pancreatic lipase related protein 1)
- MOGAT2 (monoacylglycerol O-acyltransferase 2)
- MOGAT3 (monoacylglycerol O-acyltransferase 3)
- MOGAT1 (monoacylglycerol O-acyltransferase 1)
- CPT2 (carnitine palmitoyltransferase 2)
- CETP (cholesteryl ester transfer protein)
- CEL (carboxyl ester lipase)
- LIPA (lipase A, lysosomal acid type)
- CD36 (CD36 molecule (CD36 blood group))
- DGAT1 (diacylglycerol O-acyltransferase 1)
- CPT1A (carnitine palmitoyltransferase 1A)
- DGAT2 (diacylglycerol O-acyltransferase 2)
- APOC3 (apolipoprotein C3)
- CPT1B (carnitine palmitoyltransferase 1B)
- APOA1 (apolipoprotein A1)
- MGLL (monoglyceride lipase)
- LIPF (lipase F, gastric type)
- APOB (apolipoprotein B)
- PNLIPRP2 (pancreatic lipase related protein 2 (gene/pseudogene))
- PNLIP (pancreatic lipase)
- MTTP (microsomal triglyceride transfer protein)
- APOA5 (apolipoprotein A5)
- LIPE (lipase E, hormone sensitive type)
- PLB1 (phospholipase B1)
- PNPLA3 (patatin like domain 3, 1-acylglycerol-3-phosphate O-acyltransferase)
- APOA4 (apolipoprotein A4)

Set: TG(20:1(11Z)/20:3n6/22:4(7Z,10Z,13Z,16Z))
Link: http://www.hmdb.ca/metabolites/HMDB50652
